# polynucleotide 5'-hydroxyl-kinase activity

Organism: Caenorhabditis elegans
Source: Gene Ontology annotations
Aspect: molecular function
Evidence codes: IBA biological aspect of ancestor; IEA electronic annotation; ISS sequence or structural similarity

Catalysis of the reaction: NTP + 5'-dephosphopolynucleotide = NDP + 5'-phosphopolynucleotide. The polynucleotide may be DNA or RNA.

Genes annotated directly (2):
- clpf-1 (Clp1 C-terminal domain-containing protein;Protein clpf-1): enables, IEA; IBA
- nol-9 (Polynucleotide 5'-hydroxyl-kinase nol-9): enables, IEA; ISS; IBA

Identifier: GO:0051731
Synonyms: 5'-dephosphopolynucleotide kinase activity; 5'-hydroxyl polynucleotide kinase activity; polynucleotide 5'-hydroxy-kinase activity; polynucleotide 5'-hydroxyl kinase (phosphorylating) activity
Parent terms: is a phosphotransferase activity, alcohol group as acceptor; is a nucleobase-containing compound kinase activity
Child terms with annotated genes: ATP-dependent polynucleotide 5'-hydroxyl-kinase activity (1)
